Organism: Homo sapiens
Source: Gene Ontology annotations
Aspect: molecular function
Evidence codes: IEA electronic annotation

Genes annotated directly (3):
- POLR1B (RNA polymerase I subunit B): enables, IEA
- POLR3B (RNA polymerase III subunit B): enables, IEA
- POLR2B (RNA polymerase II subunit B): enables, IEA

GO term: ribonucleoside binding
Binding to a ribonucleoside, a compound consisting of a purine or pyrimidine nitrogenous base linked to ribose.
Identifier: GO:0032549
Parent terms: is a nucleoside binding
